Organism: Homo sapiens
Source: ChEA3 tissue library, colon
Content: genes co-expressed with the factor in samples of this tissue

Co-expressed genes (300):
KDM3B, SETD2, TRIP12, NSD1, WNK1, CDK12, ZC3H11A, PRRC2C, OTUD4, USP7, KAT6A, NSD3, WAC, KMT2A, NIPBL, MYCBP2, USP24, CHD8, SMARCC1, CREBBP, RFX7, MTMR12, SON, TRRAP, TASOR,
RALGAPB, NOTCH2, PAPOLA, FBXO11, ZKSCAN8, RAB3GAP2, HIPK1, USP32, AGO1, DYRK1A, BOD1L1, ADNP, WDR26, ZMYM4, BPTF, AKAP11, ZC3H7A, TOP2B, ZNF609, MTOR, CBL, SPEN, CBX5, PRRC2B, ELK4,
NIN, RANBP2, SETD5, STRN, DYNC1H1, PSME4, RC3H2, TMED8, MAML1, GSK3B, TASOR2, MAP3K7, INO80, LARP1, YLPM1, CNOT6, OTULIN, EPC2, LATS1, BRAF, PIKFYVE, PDS5A, SETX, BCLAF1, PUM2,
NCOA3, MED13, ATF7IP, DDX17, SP1, CLASP1, CELF1, TSC1, CAPRIN1, ATXN1L, CHD4, PAFAH1B1, PIK3CA, MAPK1, DNAJC21, ICE1, CHD6, PHF10, OSBP, SOS1, TENT4A, LSM14A, WDR82, UBP1, EP400,
CSNK2A2, MAP3K4, BRWD3, NSD2, CNOT1, HUWE1, RANBP9, TLK2, JARID2, LARP4B, MAP3K2, ASH1L, ZNF623, MTPN, ZNF24, UHRF2, YEATS2, KLF12, SCAF11, ARHGEF12, SNRNP200, OSBPL11, PTPN11, MED14, PAK2,
PRKAR1A, MOB1B, TPP2, SUPT6H, MED13L, FMR1, ECPAS, TCF20, TBC1D4, PRPF8, CNTRL, BLTP2, ZSCAN29, DIDO1, TET3, CUL4A, FAM199X, DICER1, SLTM, MTMR1, YTHDC2, TRIM33, ITSN2, SCAF8, GTF3C1,
SIN3A, GSPT1, PIP4K2B, BAZ1B, RBM12, TPR, ZBTB14, SMAD4, CDV3, USP22, EP300, TOPBP1, HELZ, ASXL2, ATMIN, RNMT, UHMK1, EIF3A, DCAF7, ARID1A, HERC1, TNRC6C, ZFP91, SLC38A1, UBN1,
UBR4, HDLBP, DDI2, FMNL2, SMC6, UBR2, IPO8, ANKIB1, KDM5A, TNRC6A, TP53BP2, ARHGAP35, KLHDC10, CUL3, UBN2, TRIO, CCDC93, TOPORS, AHCTF1, DNAJC13, ATP11A, ADAR, RP11-632K20.7, UGGT1, TRIM44,
BRD10, KMT2D, SENP6, INPP4A, CDYL, KCTD20, GPATCH8, CDK5RAP2, BICRAL, WDFY3, PURB, TGFBR1, ATXN7, ARHGAP21, HIPK2, CEP350, MARCHF7, ESYT2, CCDC117, MACF1, PHF8, SMC3, ZCCHC2, KDM2A, POGZ,
KLHL36, RAD50, ATP13A3, AGFG1, GON4L, TTC3, KDM3A, DCAF5, RAPGEF2, UTP14C, ZNF592, KIF1B, STK4, TSSK4, HNRNPU, MOB1A, FOXJ3, UBE3B, UBE4B, RSF1, ASXL1, BBX, DDX5, MCM3AP, TNKS2,
BPNT2, EIF4G3, DDX42, SMC1A, ANKHD1, QSER1, TP53BP1, NUP153, NCOA1, AGGF1, SIK2, EIF2AK4, GNB1, USP48, RYK, ZCCHC7, ZNF740, ARPP19, MLLT10, RBAK, CNOT6L, CCNY, SRPK2, FNBP4, NCOA6,
RFC1, TGS1, XPO7, KLHL2, LRCH1, CRAMP1, HIVEP2, MADD, ZNF236, HEATR5B, FAM20B, CKAP5, EFR3A, CASP2, VWA8, GABPA, HECTD1, RBM26, CMTR1, DNM1L, RAB11FIP2, BTAF1, HERC2, PRP4K, ZNF106

Transcription factor: ZNF318 (zinc finger protein 318)
